# alanyl-tRNA aminoacylation (GO:0006419)

Organism: Homo sapiens
Source: miEAA, GO Annotations indirect mature

microRNAs (12):
- hsa-miR-744-5p
- hsa-miR-331-3p
- hsa-miR-484
- hsa-miR-378a-5p
- hsa-miR-324-5p
- hsa-miR-193b-3p
- hsa-miR-296-3p
- hsa-miR-92a-3p
- hsa-miR-23b-3p
- hsa-miR-124-3p
- hsa-miR-766-3p
- hsa-miR-615-3p
